# PMC7553275-ppat.1008851.s008.xlsx-UP Ehec Genes overlap-Common To Duodenum And Jejunum And Ileum

Organism: Homo sapiens
Source: Enrichr library Rummagene signatures
Set type: gene sets mined from supplementary tables of open-access papers
Resource: https://rummagene.com/

Labelled up (12):
CXCL3, SCAND1, CHAC1, PPDPF, CDC42EP5, RHOV, CXCL2, CCL2, HS3ST1, CXCL1, OAZ1, NFKBIA

Study: PMC7553275
